dendrite membrane
Drosophila melanogaster, Gene Ontology annotations

The portion of the plasma membrane surrounding a dendrite.

Identifier: GO:0032590
Parent terms: is a neuron projection membrane; part of dendrite
Child terms with annotated genes: dendritic spine membrane (1)
Aspect: cellular component
Evidence codes: IBA biological aspect of ancestor; IDA direct assay; ISS sequence or structural similarity

Genes annotated directly (7):
- Ir64a (Ionotropic receptor 64a): located in, IDA PMID:23804096
- Ir8a (Ionotropic receptor 8a): located in, IDA PMID:23804096
- Or22a (Odorant receptor 22a): located in, IDA PMID:16402857
- Or22b (Odorant receptor 22b): located in, IDA PMID:16402857
- Or43a (Odorant receptor 43a): located in, IDA PMID:16402857
- ppk (pickpocket): located in, IDA PMID:25456135
- ppk26 (pickpocket 26): located in, IDA PMID:25456135; IDA PMID:25457610

Genes annotated directly: is active in, IBA (5):
CG8916, Grd, inaE, Shaw, Shawl

Genes annotated directly: located in, ISS (57):
Or49a Or24a Or42a Or47b Or65a Or85f Or67a Or1a Or7a Or74a Or83c Or30a Or59b Or43b Or19b Or9a Or98b Or45a Or92a Or10a Or13a Or94b Or94a Or67c Or19a
Or49b Or65b Or46a Or33c Or42b Or59a Or67d Or33a Or65c Or23a Or33b Or47a Or85e Or88a Or35a Or59c Or63a Or22c Or85c Or83a Or82a Or85d Or71a Or85a Or2a
Or56a Or45b Orco Or67b Or85b Or98a Or69a
